microRNA set: UGUACAG
Species: Gallus gallus
Database: miEAA, miRBase Seed family mature

microRNAs (1):
- gga-let-7g-3p
